Organism: Homo sapiens
Source: GTRD 20.06 (part 10 of 18)
Method: at least one ChIP-seq meta-cluster of the factor in the promoter, -1000 to +100 bp from the transcription start site

Bound genes, continued:
PPP1R10, ENSG00000264057, ADGRB1, ENSG00000231933, AC027449.1, ENSG00000278802, ENSG00000233514, ENSG00000213025, LCP2, DDX53, RELN, ENSG00000175779, ENSG00000233581, CTBP1, ENSG00000246334, AC090970.1, FLRT2-AS1, GPR83, PGF, SLC35F3, ROPN1, RNU1-134P, ENSG00000229155, MIR548AJ1, PECAM1,
AC107021.2, ZNF782, GXYLT1P5, LOC124901860, TUBGCP5, ENSG00000270611, NSFL1C, ENSG00000254943, ENSG00000256994, MIR6842, RNU6-1216P, UBTD2, AC008738.5, AC084036.1, MBOAT1, ENSG00000237317, AC002558.2, PROX1, NBEAL2, BGN, VAC14-AS1, KRT18P16, LINC03062, BISPR, RNU6-925P,
ENSG00000238231, AC020651.1, AL139002.1, MAP3K19, RNU6-356P, AC004943.1, AC120036.4, GRID1-AS1, SV2A, LINC01700, SPEF1, TSGA10, ANKRD40CL, ZNF610, PIGO-AS1, LRRC66, FOXB1, LOC124903574, SNX11, ENSG00000214646, ENSG00000234043, MTCP1, AC026356.1, CENPBD1P, SLCO4C1,
ENSG00000268869, LOC105372969, ZNF487, LOC100533653, SARS2, ENSG00000235036, DDTP1, AC008738.1, ENSG00000258656, ENSG00000257193, ZNF710, ENSG00000249068, ENSG00000242390, CYP2B7P, C15orf62, MIR3166, ENSG00000230533, ENSG00000224616, MATK, SNX18P2, RPSAP39, LINC01871, ENSG00000232896, ENSG00000230847, ENSG00000199420,
QSOX1, HEATR5B, C22orf23, ENSG00000254027, GPR156, MIRLET7A1HG, LOC101928295, RPSAP74, CEMIP, RPL7P60, POP1, AC012560.1, ENSG00000240935, MIR375, TXNRD2, MIR6807, RNU6-669P, AC025171.4, PHLPP1, AL139254.1, ENSG00000249579, NEFH, ZNF85, LOC100419739, DIO3,
ZNF706, AC006449.2, UBC, LINC02159, DNPH1, MEIS3, ENSG00000280408, ENSG00000279444, TEX26, ENSG00000235579, HTATSF1, ENSG00000279164, ENSG00000237530, LINC02016, LINC02955, ZNF503, ENSG00000260403, SERF2, FGF4, TNS1-AS1, GALR1, PLK5, ENSG00000279398, ENSG00000271215, AC100872.2,
ATXN2L, LOC105372253, C10orf67-AS1, ABCB11, ENSG00000231120, DDN, RPL5P11, MIR4659B, MIR4757, RN7SL376P, LOC100420879, TTC14, ST7-AS2, ENSG00000231510, LOC105378073, ERO1B, CFTRP3, ENSG00000189089, SLC1A3-AS1, LINC00112, ENSG00000227262, ZNF449, ENSG00000261017, MUC4, HMGCS1P1,
LOC105379051, S1PR3, ENSG00000184055, PPIH, MRPS36P3, GSPT1, LOC124901506, ENSG00000275673, UBAP2L, MIR3202-2, LINC00921, AC005224.1, CMC1P2, RPL13AP11, DUS4L, LGALSL, AC114401.1, OR10T1P, DYNC2I1, PCGEM1, RNA5SP143, CFAP92, RPL7A, AL713923.1, ENSG00000253677,
TGM3, OR4A17P, ENSG00000270299, AC116337.3, H3P11, ENSG00000235782, CTBP2, GJC2, SPTAN1, GRN, ENSG00000282890, POFUT4, ENSG00000204011, TRMT6, LINC01619, SNAI2, CSTB, HS3ST3A1, NCOA2, CSE1L, HACD3, SPRYD3, TST, ENSG00000234107, GARIN5A,
ENSG00000240793, LOC105371062, AL033381.1, WDR27, PIGS, AC007786.3, ENSG00000279517, AC074031.1, TUBGCP4, ACSF2, ZBTB37, LOC101927143, EIF2B4, NTN4, FCGRT, MCM4, ADGRA3, NECTIN3, HDDC2, AC107081.2, SLC2A9, OR7E14P, LOC122455340, ENSG00000227295, ENSG00000271484,
ENSG00000267168, ENSG00000279863, KMT2E, FCRLA, LINC01684, AC006449.1, EIF1, CREBBP, AVPR1B-DT, ENSG00000279858, RPS15AP16, RTL10, LOC100289416, UNC13C, RNU6-882P, LAMA5, MMACHC, ENSG00000259685, PIGN, KLK11, ENSG00000256756, LOC105375635, RPL17P29, LINC02702, RNU6-122P,
RNF144B, SWI5, ENSG00000271698, GAA, ENSG00000179101, HMG20B, ATF7-NPFF, ENSG00000232460, HYI, PRSS3P4, LHX4, RPS24P4, ENSG00000233545, EIF3G, ENSG00000250839, RPL5P14, RNA5SP408, ENSG00000224311, ASCL4, CHRNA1, RPS6P17, ENSG00000269107, ZNF280B, LINC00560, ENSG00000268205,
ENSG00000259661, ADGRL1-AS1, LINC01874, FAM86B1, RPL21P26, ABT1, REC114, ENSG00000273129, AL161752.1, ITLN1, ENSG00000189145, LINC01429, ALG12, RRM2B, AL133551.1, GGCX, NUTM2A-AS1, ENSG00000283580, RPL6, ENSG00000237160, TCIM, LYPD4, RNA5SP410, IGSF8, RBM22,
LOC100289091, CIP2A, ENSG00000260735, STX2, AL356859.1, ENSG00000252787, AC009159.2, RNU4-57P, NKX2-6, YAE1, ENSG00000229276, HLA-DPB1, TPRG1L, RN7SL417P, MRGPRX6P, ZNF773, B3GALT4, ENSG00000267312, TEK, AC087664.1, ENSG00000257512, GET4, SLC2A10, DSG3, ENSG00000178458,
AC087521.3, FYCO1, CPT2, SVIL, ENSG00000259320, RNY4P17, SCHLAP1, RAG1, PKHD1, AC009102.1, LINC02909, ENSG00000236172, AQP4-AS1, ENSG00000251838, TMEM115, LRP4-AS1, ENSG00000278901, AC010913.1, SLC7A7, SEMA4A, ACBD4, RN7SL812P, EIPR1, PDE2A, PCBP1-AS1,
TRBV7-3, ENSG00000280850, ENSG00000250692, SNORD84, KCNQ1-AS1, SCARA3, COG7, AC015908.4, ATRAID, ENSG00000226886, ENSG00000249051, SULT1B1, RNU6-66P, ENSG00000278778, TMOD3, CDK6, NAIF1, RPL35AP10, LOC100286997, TCP11X3P, DDX11L2, AL031667.3, PCDH1, PLD3, LINC00652,
DEFA5, ENSG00000229212, GPRASP2, RNA5SP431, ENSG00000234026, ENSG00000260806, AL031717.1, PNMA1, ENSG00000257830, PGAP3, HMGCS2, RN7SL838P, ENSG00000280089, ENSG00000256385, ENSG00000151611, ENSG00000259498, LINC01056, SLC30A8, AC073957.2, AC007996.1, AC092296.4, CGA, NREPP2, NUDT10, GNA11,
RNU6-1211P, ENDOV, ELMOD1, XIST, MIR4476, AC131235.3, TRIM54, EFHC2, AC004528.2, ENSG00000271980, SLC25A29, PHLDA2, NEK5, DDR1, ZNF264, LINC02432, CD68, ENSG00000250385, PRMT6, RPL9P27, PRCC, AC069234.3, LOC100420839, ENSG00000274397, CAMKK2,
KIF3C, AC106873.1, TEFM, ENSG00000279036, SLMAP, SSU72-AS1, ENSG00000233526, RPS26P31, MFAP2, DCTD, PXDNL, ENSG00000224117, SNCA, ARMC8P1, LRP11, EPC2, DNAJB6, AC013652.2, RNA5SP375, MYH9-DT, SVOP, ENSG00000254063, ENSG00000229834, SAMMSON, SFN,
RIPOR2, TRAPPC3L, ENSG00000255760, LTA4H, TTLL9, ENSG00000248687, CST9LP2, ODR4, AQP8, ENSG00000256181, ORAI2, ENSG00000283669, RNY4P30, SMYD3, LINC01427, ENSG00000217786, MIR373, EEF1DP2, AL133467.2, LINC01739, ENSG00000240040, AC005381.1, TCP1, TLE3, LOC101927513,
PCAT4, ERLNC1, RNU2-54P, OR1L3, SNORD38D, CANX, RPS6KB2, SIRT3, CYB561, TAGLN2, TEC, CIITA, ENSG00000242292, AC013553.4, CENPE, NT5DC4, MTMR8, MIR7849, RN7SKP38, AC117498.1, C13orf46, CRYM, RPS17P1, BLM, INHBB,
ENSG00000279207, SWAP70, GNG12, AC021733.2, WDR4P1, DAOA, ENSG00000274116, ENSG00000235316, TMEM39B, AC137630.3, DDX11L10, FSCN2, AC024475.1, AC004830.2, AL807752.5, FGF23, CCDC63, ECI1-AS1, CDH18-AS1, LINC01941, AC025031.4, VTCN1, RNA5SP180, PRSS53, ENSG00000261628,
KRTAP9-1, SPEM3, RNPC3, ENSG00000235297, AC111170.2, AC009242.1, AKAP10, RORC, SMPD4BP, DPP10, ENSG00000240634, SNORD1B, MIR376A2, FGFR2, MAP3K11, ENG, ENSG00000278421, EYA3, MIR5685, ENSG00000271606, LGALS8, RNU6-43P, ZNF488, EWSR1, AL022315.1,
LPCAT2BP, AL451081.1, DLC1, ADAMTS3, ARHGAP36, TBCD, ENSG00000266906, ENSG00000275674, AL807752.2, FAM114A2, DEFB115, TMEM101, AL031848.2, ENSG00000232654, NOD1, LINC01198, HTR4, ENSG00000262420, MAGEF1, ENSG00000277466, AC093821.1, RN7SL507P, SLC17A3, RNU6-1274P, TWIST2,
IKZF1, RPS10P21, AK4P5, ZNF141, CMTM3, ENSG00000240219, EIF4A1P12, TMEM14C, MIR9-3HG, ERV3-1, C18orf32, LINC02608, AF015720.1, ENSG00000228446, AC110011.1, CUL4A, FREY1, MDN1, ENSG00000255014, ATP6V1G1P2, LINC00343, RN7SL809P, NUPR1, PCA3, PHB1P14,
MIR4443, HPSE, MIR4754, ENSG00000235079, TPBG, IKBKE, QTGAL, AC245014.3, SUPT4H1, ENSG00000274702, ENSG00000225099, CYP51A1-AS1, U6, MIR4435-1, AC135388.1, PTCHD3, ENSG00000254974, AL023806.2, ARPIN-AP3S2, RN7SL822P, LRRC15, ANKRD7, FAM151A, ENSG00000259966, Z97205.2,
IL18BP, ENSG00000236960, USP38-DT, AC108449.3, UBAC1, GLYR1, TMEM106B, PNPLA8, ENSG00000234937, ENSG00000239801, EPCIP-AS1, ENSG00000281889, ENSG00000261553, AC084871.1, DOCK1, LOC441179, FNDC1, ENSG00000272389, H3P42, GPR55, FAM151B-DT, TUBGCP2, ENSG00000234017, SLC25A25, SH3PXD2A,
ENSG00000259931, ENSG00000256103, RNA5SP369, PTGDS, PCDHGA10, ZNF256, RNA5SP103, MTND4P22, MIR1246, ENSG00000271810, RPL36P8, H2BC6, DCAF13P1, SUFU, LINC02703, AL162424.1, LINC00970, MAML2, RARRES1, HS6ST1, ENSG00000253460, LINC02297, TMEM220, AL365273.1, RPS20P23,
RNU7-14P, CEP55, CASQ2, ENSG00000254762, AC022903.1, IGHV1-58, CTU1, AL163051.2, HNRNPA1L2, LMF1-AS1, CCNK, ENSG00000244167, ENSG00000220585, ZDHHC7, GSTZ1, NELFE, HAGLR, LINC02682, ENSG00000267375, ACOT2, NDUFB4P12, ENSG00000261316, SPO11, CACNA1D, ASZ1,
RPSAP25, LOC100289206, LOC124902827, IPO8, APH1A, SNORD121A, RPL23AP61, ENSG00000259286, MIR6806, ENSG00000225506, ENSG00000228956, AL731577.1, ANGEL2, AC024267.5, ENSG00000244196, AC064871.2, NR1D2, CLNS1A, ENSG00000250253, RNU2-66P, ENSG00000254824, MIR1284, ALDH5A1, NSUN7, CACNB3,
CDK19, OTUD6A, LOC730098, NSL1, ENSG00000228146, ENSG00000266306, PFPLP, LINC01285, RNU6-233P, LINC02028, PLEKHM1, LINC00626, ENSG00000200895, VPS28, MYL10, RNA5SP276, OR2B6, MIR513B, SCAMP1, RN7SL757P, RPL10A, ENSG00000275227, USP6NL, PAQR3, ENSG00000239323,
ENSG00000263809, ENSG00000261776, TRAV2, ENSG00000230287, ENSG00000264281, AL445223.1, AL359962.1, ENSG00000266989, RNA5SP268, ENSG00000266304, RNA5SP154, RSL24D1, NUDT11, RAMAC, RPL13P7, SLFN5, RAP1GDS1, INF2, SYDE1, PDCD7, ENSG00000254270, ENSG00000213644, ENTPD1, RASGRP3, ANTXR1,
AC009237.15, ENSG00000254173, REPS1, MIR661, IGHV3-79, ENSG00000224820, PWWP3A, ENSG00000196295, SLC17A9, DSG4, DCAF12L1, SLCO2A1, XTBD1P3, PSMC1P12, NCBP2, SLC4A8, ENSG00000254037, TANK, ENSG00000262096, AC024132.1, CCDC170, ENSG00000274584, ENSG00000261823, CYP4A22, AL844908.2,
TTC27, SNAI3-AS1, AP001180.2, MIR451B, ENSG00000261732, PAX5, VANGL2, RPS2P3, ENSG00000269082, TNFAIP3, AL355310.3, SNRK, RPS4XP11, SERPINA4, ENSG00000278909, RPL21P18, TARBP1, AC013472.3, ENSG00000249606, AC108142.1, AL020996.1, KIFBP, APOA4, OR1D5, FBXL14,
LOC124906377, ART2BP, RNU6-837P, ENSG00000203363, CNN2P6, LINC01690, SOS2, ZNF562, LINC00870, ADGRD1, CA5BP1, TMEM191C, AC069285.2, THOC7-AS1, IGHD6-6, PELO, CEBPA-DT, RPL35P9, ENSG00000242948, ENSG00000273049, ASTN2-AS1, MDP1, CCDC71, SPIC, PIK3R5,
AC008413.2, BUB1B, DIAPH2, C20orf202, ENSG00000224466, SLC34A3, FANK1, AP000254.2, TWF2, ATP5MK, ENSG00000262235, RNU1-133P, R3HDM2P2, GIMAP5, ENSG00000259655, RNF32-DT, GALR3, RNU6-9, TYRP1, DIRAS2, ENSG00000274944, MRPL28, AC026367.2, MIR7106, IGHV3-74,
RNU1-114P, AC092925.1, ENSG00000267278, ALDH1L1, TMEM63B, MLX, ARL15, ENSG00000235912, RPS2P54, LOC105377489, ENSG00000268163, SCAI, AL512625.2, ENSG00000267760, CCNJ, LINC00251, MIR297, IGFL4, RNU6-751P, TMPRSS6, AC087501.3, ENSG00000280453, RPL13AP2, KHDC1L, LINC01455,
AMN1-AS1, R3HDM2P1, RFX5, LOC124900551, UBE2E3, ENSG00000226034, PFDN4, BMPR2, IFNA7, C9orf43, STMND1, MTND2P7, RPLP0P5, APCDD1, PHF10, LOC124900271, AP003419.3, MOV10L1, AC010223.1, TRAPPC4, ENSG00000232115, ENSG00000254265, ENSG00000277304, MAT2B, ENSG00000269118,
ZNF799, RUMY2, KIR3DL2, SLIT3, DCUN1D3, DNAJA4-DT, HPS6, LRRTM1, MIR511, SNX29, NFE4, ZNF561-AS1, SPCS2, ANKRD33, TPM3P9, Z93241.1, RN7SL731P, EMX2, AC112484.1, AGTR1, MACO1, RNU6-1167P, AC100814.1, RN7SKP232, AC103703.1,
AC012368.1, PAXIP1, MIR3160-2, ENSG00000217268, RPS26P48, AC002064.2, ENSG00000237629, RPL7AP4, ENSG00000249112, PCNX1, ENSG00000279021, SPINK4, FGD5-AS1, STXBP3, PTPN20, RNU6-254P, SCN3A, ENSG00000214298, ZFYVE1, AL445309.1, PAICSP2, ENSG00000248170, LINC02980, AC099567.1, HEATR1,
PPP1R26, TFDP2, ENSG00000229831, C3P1, PTGR3, ENSG00000224157, LOC102723701, ENSG00000238008, AC138028.4, SEPTIN7-DT, ENSG00000249085, KLC4, SEMA6D, HSPB8, ENSG00000261202, ENSG00000280211, RNU6-1016P, TRAPPC1, POU1F1, LOC100420576, SOD1P2, PNLDC1, ENSG00000257681, ENSG00000267432, RPL29P35,
ENSG00000249852, ENSG00000213236, AL161785.2, TCN2, CNTN5, ENSG00000278050, NRAD1, HIBADH, ENSG00000233951, BUD23, ENSG00000227589, ADCY10P1, MIR550B1, CYP4V2, LDHAL6B, PTENP1-AS, LOC101929270, ENSG00000235586, COPS6, FAUP3, LOC124900516, ENSG00000213430, AL583803.1, IGHV1-12, POLD3,
COX6A1P7, AC093585.1, S100A5, KCNQ4, ENSG00000238246, ENSG00000280575, ENSG00000280049, ENSG00000186369, IGHV3-50, LOC124904580, ENSG00000263345, TBL3, NMT2, AC104461.1, WFDC10A, Z97353.2, MIR4453HG, RECQL, AC008735.1, C9orf57, ENSG00000253823, ENSG00000214788, GPR52, TMEM52B, AL513324.1,
TCEAL8, ENSG00000251523, AC004470.1, ENSG00000249244, DAW1, ENSG00000214322, AC097461.1, LINC00933, LINC01241, NIFK-AS1, RNU6-641P, ENSG00000253434, ENSG00000253617, ATG13, AL022323.2, FABP4, MIR4290, NARF, SAA1, ENSG00000188831, AC018832.1, ENSG00000250130, AC022148.2, ENSG00000232080, HCG22,
ENSG00000216285, AC025287.2, ENSG00000225025, ENSG00000241526, GLDN, SLC24A4, RELCH, EPIC1, FBXO34-AS1, LSM10, ABCD2, ENSG00000259350, VPS39, TTC41P, ENSG00000239985, ENSG00000260836, ENSG00000251518, EMILIN3, ENSG00000227629, RGPD1, CYP2J2, MIR3685, GAB4, VTRNA1-3, ENSG00000233170,
BIN2, RNMT, KLRC2, AC132872.2, ZNF302, SNORA78, CCR12P, ANKRD11-AS3, CDK5, DSN1, DSE, ENSG00000239539, ENSG00000251453, ENSG00000238085, ENSG00000217776, TXLNG, OR10B1P, ENSG00000182230, ZNF81, AJM1, AC114812.2, ZNF500, AC093627.1, ENSG00000256769, PDE4DIP,
ENSG00000255513, ENSG00000279794, ASS1P3, SDR16C5, ENSG00000274823, RNU6-302P, MIR4689, LOC124900350, AC106822.1, LOC124900407, RPL26L1-AS1, ENSG00000197214, SH3BGRL3, GPR180, NDUFV2, SNORA80D, GPX8, ENSG00000267594, CPNE6, WNT2, ENSG00000232917, DPP6, CACTIN-AS1, MUC21, ENSG00000259339,
AC016152.1, AC020978.5, DHCR7, TNPO3, ENSG00000253553, AC016737.1, ENSG00000278020, RNU6-152P, ABHD13, RN7SKP107, ENSG00000226976, LPIN3, ITGB3BP, SMPD4P1, HAGH, TOX3, RBMY2KP, RABGEF1, HPCAL1, RNU7-172P, AMTN, TRIM45, ENSG00000260984, ZNF585A, TXNDC12-AS1,
PDE4A, ADGRL4, REX1BD, KCNIP3, ENSG00000254892, ENSG00000254638, ENSG00000227644, PFAS, AC020765.2, RPS3AP8, XRCC3, CD37, CYP26B1, RNU4-47P, RNU7-129P, H3C11, ENSG00000269859, AC026458.2, IGHVII-44-2, ZNF99, ENSG00000260159, DCST2, CKS2, AL050344.1, CERCAM,
S1PR5, MIR8079, RIPK3, NKX3-1, AC015849.2, RNU6-809P, CDH19, MTCH2P2, IMPG1, AL590867.1, ENSG00000269014, SMG1P3, CDK5R1, AC019118.2, GABBR1, SEC22B, LOC100419847, FAM24B, ENSG00000242119, ENSG00000204637, CDK16, ENSG00000271631, FAM204A, MIR548Z, RN7SL653P,
SPATA32, ZNF529-AS1, RNU4-64P, AC016722.3, PTH2R, GFRAL, ATP5F1AP4, GPS2, CNOT6L, ENSG00000269037, CYP2S1, PQBP1, MMP24, RNY3P12, ZNF24, MIR512-2, RNU6-464P, MFAP4, ENSG00000270889, SLC9A7, RGMB-AS1, KCNB2, AC097372.2, DUSP19, PHRF1,
PLIN3, ENSG00000215734, SCRN1, RNU4-77P, RPL15P9, ENSG00000224080, AC113145.1, LAMB4, ENSG00000253455, NACAD, RN7SKP58, NR5A1, YBX3, SNX21, CNBD1, PPFIA2, DCK, TRPS1, ENSG00000279067, SEZ6L, ENSG00000275784, MIR1205, FOXRED1, LINC00624, MYO5BP2,
ENSG00000217135, MPI, MAGEA8, ENSG00000259595, AL450469.1, LAMTOR4, AL122008.1, RNA5SP458, HNRNPCP6, MIR301B, CLCA3P, MSANTD4, RNU6-873P, PRICKLE2, SACS-AS1, ENSG00000267905, GIMAP3P, EIF4ENIF1, IMPA1, PEX10, MLC1, ENSG00000226558, IWS1, NIFKP8, ADCY6-DT,
AP001267.2, PHOSPHO2, TMEM164, RPL23AP18, EIF3IP1, MGMT, SNAP29, MIR145, NDUFAF1, ENSG00000276738, OR2AT1P, SNORA10, KRT224P, ENSG00000276576, ENSG00000242953, AC123768.2, WNT11, MIR6126, SALRNA3, LOC124900206, KCTD17, LHFPL4, JMY, NRXN3-AS2, RNU4-85P,
NIFKP5, ENSG00000241358, ENSG00000240132, AC008079.1, ENSG00000258290, MIR135A2, KF459542.1, ANKRD34C, BOLA3P4, RNU6-244P, AC022973.5, LPAL2, AC130650.2, ENSG00000233578, AC013452.2, RNVU1-23, ENSG00000278736, RNU6-920P, PCDHA10, AC023034.2, SNORD113-8, ENSG00000228158, ENSG00000229068, ENSG00000267480, AC004869.2,
ENSG00000255551, MT-TR, CHAD, SIAE, ENSG00000234062, NDUFV2-AS1, AP001476.3, FSD2, ZNF595, GNG2, AL356740.1, NAP1L4P3, DHRS7, MTCO1P23, ESM1, AC010983.1, DGCR2, AC079305.1, ENSG00000264216, HINT3, ERICH3-AS1, GDNF, RN7SL783P, TRAPPC10, ENSG00000199730,
LOC100420385, ENSG00000280144, ENSG00000234607, FADS1, IL6RP1, RBM15B, PTPRE, ENSG00000267179, DPP9, ENSG00000255505, ENSG00000225579, SNORD115-22, ENSG00000260851, SGO1P1, ENSG00000231802, ENSG00000279719, MUPP, GPATCH2, ENSG00000239408, ALKBH3-AS1, RASGEF1C, AC116913.1, AC020661.2, LOC124900476, LOC101927495,
FAR2-AS1, MTND3P21, SPMIP3P1, AC087741.1, ENSG00000263604, ENSG00000255530, RFPL3, CRK, AARS2, MTCO2P32, ILF3, ICE2, LINC02186, ENSG00000225123, ENSG00000235848, ENSG00000255445, LRRC52, AC079226.1, LBH, ENSG00000256151, ENSG00000254719, HPCAL4, SLC2A11, DDX17, SNORD116-26,
ZBTB43, LINC00355, LOC124900529, ENSG00000244142, RNY4P16, ENSG00000237786, PPP2R2B, ENSG00000226386, MAGED1, ERMARD, MIR5197, FCSK, ENSG00000236085, LZTS2, TARBP2, ENSG00000271119, MRPL57, RNVU1-26, AC095059.1, PPP6C, CTSL, MYRF, MIR3123, KRT8P22, RNU7-136P,
TEKT4P3, SMARCE1, ZNF337-AS1, BBS10, AC007787.1, ST6GAL1, LRRC37B, DAB1-AS1, LINC01634, ATG9B, SGPL1, RNU1-131P, RPL23AP31, AC009365.4, MIR4713, SNORD38B, HMOX2, EN2, AL157359.2, RNA5SP361, FTCDNL1, KPNB1-DT, ENSG00000271490, DPH1, IL40,
ENSG00000279090, ENSG00000248955, AL360093.1, POSTN, TET1, MED28-DT, SNORA24, HOXB7, ALAS2, IQSEC3P3, PRXL2A, TOX4, ENSG00000267768, RFXAP, ASPNAT, HAVCR2, AC092745.1, ENSG00000267063, TMTC3, MYH8, CAAP1, COL16A1, RAB5B, ENSG00000251630, GRM5P1,
OSTCP2, TRAV11, ZNF300, ENSG00000261369, CLIC2, ENSG00000249427, ENSG00000248278, MAT1A, CAPN9, SERPINF1, BCL2L2, ADAMTSL3, FLACC1, ENSG00000226519, AC087379.2, OR1H1P, CEACAMP7, GRM7-AS3, AL139099.1, GNPTG, EMILIN1, CSNK1G2, ENSG00000233727, ENSG00000276784, AC006994.2,
ENSG00000232457, MIRLET7C, AC108448.1, CTDSP1, SNORD59A, ENSG00000253525, ZNF571-AS1, FBN1, AP005264.1, ENSG00000256540, AC009686.2, AC080013.6, AL445623.1, FIRRE, AC015802.3, ENSG00000224032, HLA-V, Z93930.2, RN7SKP96, TRIM39, SNORD98, AL450263.1, GBGT1, KRT18P28, PTPRC,
ENSG00000232824, C14orf132, OR4K15, INMT, BAG4, ENSG00000230022, MOB2, HDAC10, MIR4251, UBAP1L, WWC2, AC010654.1, CHMP4A, PIK3CG, MIR4482, S100A16, FMR1, SRP14P5, PDCD1LG2, ENSG00000233850, TMEM252-DT, AC104116.1, ENSG00000260910, CASC18, CDH8,
LOC124904710, RNU6-299P, AFG1L, SLCO5A1-AS1, ITPKB, UBE2W, OR9K2, MCEMP1, AL355990.2, LOC101929470, ENSG00000254621, CDC42EP3, LEMD1-DT, ENSG00000270681, ENSG00000280009, LOC105372424, AC239804.1, C10orf55, RNVU1-1, KIF11, DSEL, PIP5K1A, MCAM, ASPSCR1, ZNF672,
RTP1, SLC16A8, PAK4, ENSG00000222352, HLCS-AS1, LRRC72, RGP1, PCARE, BACE2, LOC124900325, NDUFA1, ENSG00000255091, ENSG00000241985, RPL36AP35, SAG, IGHV4-28, MCM2, ZNF516-DT, FBXW12, ENSG00000279419, GOLT1B, TNFAIP1, APTX, RN7SKP101, AP001172.1,
MEI1, LOC105376060, GRB7, THUMPD3, MRS2P1, PPP2R5B, AC068189.1, AC015819.2, LOC100533629, RPL21P126, H4C2, KLK2, NKAIN3, RNU6-679P, AP000290.1, AC132938.2, ADPGK-AS1, ENSG00000233695, MIR181B2, USP29, Z99289.2, PHACTR3, ENSG00000220506, TEX2, OXT,
CCDC124, RPL31P54, ENSG00000276140, MTND4LP1, DERA, FAM174B, ZBTB44-DT, ENSG00000228015, ZFYVE27, ADAMTS14, NTAQ1, HES4, PROSER1, FBXO11, IFNA16, TBX3-AS1, LOC100419624, AIMP2, EIF2S1, ARL5B, LOC105375759, ENSG00000280530, SRP9, AGO1, AC084125.1,
VN1R57P, RNU6ATAC34P, C11orf58, ENSG00000167459, LINC01029, NCOA1, ENSG00000230955, IGHD4-11, EEF1A1P31, RPS10P27, AL603910.1, OR51F4P, ENSG00000250929, MS4A4A, ENSG00000253105, IRF3, AC005482.1, RSPH14, LYNX1, RNU1-44P, OR2T4, EPGN, TUBAP15, CRYBB1, GNG5,
SEMA5A, KLHL36, LOC105374516, ENSG00000275134, AC007749.1, ENSG00000259115, MIR22HG, LINC01307, ENSG00000248668, SVOPL, ENSG00000253438, CYP1B1-AS1, BPNT2, ENSG00000182814, ENSG00000248173, KRTAP4-9, FERD3L, LOC124900824, SPIN1, DACT3-AS1, ENSG00000258856, AC007249.1, ENSG00000234535, RPS6P3, AC069287.2,
DDIT4L-AS1, TMEM161B-DT, MIR548AP, HSPE1P27, S100A11, MIR938, SPSB4, DNAJC6, KRTAP20-3, ENSG00000225264, OR1J4, AC004706.1, AIFM2, AP006621.2, ZDHHC15, MARCHF3, ENSG00000180015, CAP1P1, HYKK, CYP2AB1P, AC087620.1, RPS29P22, ENSG00000262481, ENSG00000235408, OR2A12,
KRT3, PIP5K1C, AC068205.1, AL162511.1, OSBPL8, ENSG00000282218, LINC02043, MIEF1, ENSG00000272259, AC025244.2, ENSG00000234016, PYROXD2, LOC124907725, HASPIN, ENSG00000280260, MIR1269A, AC079949.2, ENSG00000254706, AC022146.2, ENSG00000267477, AL157762.1, ASNSP1, NDUFB5P1, ERMN, HTN3,
CENPP, KIAA1191P2, TEN1, RPL21P76, ENSG00000229291, BRMS1L, LINC00886, GRIN2D, RPS15P6, CHST12, ENSG00000255280, AC079352.1, ULK3, AC004870.2, ENSG00000233848, OR52J2P, MYO1F, NDRG3, ENSG00000256717, ENSG00000255786, PGR, ENSG00000237601, ENSG00000231516, MIR4711, LONRF2,
RNY3P2, PORCN, AP000402.1, KRT8P41, AL583805.2, TREML4, RPS18P6, MTND5P41, AL670729.2, ENSG00000277583, ZBTB8B, CGREF1, RNF157, RPS3AP53, SMCO3, ENSG00000280269, RN7SKP222, TIMM23, S100A7A, RNY1P4, BBS5, ZBTB47, RUBCN, CDONP1, AC008395.1,
CRYL1, ETV1, ENSG00000234283, TMX1, AC005580.1, ENSG00000253582, TIGD6, DDX20, HOOK3, BUD31, BAAT, ZNF679, SCO2, NGFR-AS1, ENSG00000258173, AL138478.1, ENSG00000227775, AP003555.1, OR5B12, AC084125.4, GULP1, DSCR4, SNRPEP9, RAB19, ENSG00000231976,
TSACC, LNCHR1, CYGB, MTHFD2P7, PLN, AC005034.5, AC024610.2, RN7SL209P, TRIQK, CCDC25, ABCC10, RPL31P44, ENSG00000227911, ENSG00000279981, SEC23IP, ENSG00000271257, EIF2S3P1, CHSY3, ENSG00000249934, RN7SL130P, GOSR2, NECTIN2, GNS, RN7SL63P, ENSG00000254760,
AL157400.4, IGLVIV-65, ENSG00000249453, ZNF700, AC020658.2, ENSG00000279671, DGCR8, ENSG00000215480, SMAD3, ENSG00000279281, TRPC7, ENSG00000264659, OTOA, AC007448.3, ENSG00000223419, CYP20A1, ABHD17A, CFD, INPP5K, TENT5C-DT, SLC19A2, AC127496.2, LINC02261, CYP3A7-CYP3A51P, DNAJC30,
ACACA, DTYMK, SIM2, RNU6-495P, LINC01091, ENSG00000262777, TH2LCRR, NCAPGP2, LINC02248, CDKN2D, C5, ENSG00000255471, ENSG00000270506, ART4, RNF125, SUPT16H, LOC124900522, VPS51, LINC00958, CASC3, PBX1, MELK, TM7SF3, TRAV30, MIR4740,
ENSG00000241295, RNU6-714P, PF4V1, AC010680.5, ENSG00000279344, MIR204, ITGAV, RPS29P26, LINC03023, SLC35A2, APOOL, ENSG00000262094, GCOM1, ENSG00000265574, PRP4K, IFNG, AC099681.3, ALDH18A1, AC005277.1, RNU6-1249P, ENSG00000264388, ENSG00000251436, ENSG00000279256, HJV, TAF1C,
RNU1-22P, ENSG00000270874, ENSG00000225979, GPR137B, FRZB, ENSG00000231397, PLEKHG6, CRYBA4, RPL11P3, OR52Z1, MYO7B, LINC02583, TRIL, VAMP3, RNA5SP182, FAM13C, MUSTN1, MRPS25, AC107909.1, MIR6813, MAMDC2-AS1, LINC02033, LMAN1, EPO, KCNV2,
SLC11A1, ENSG00000250634, ENSG00000269303, ENSG00000279551, ZNF566, CDC20-DT, RNU6-1218P, ENSG00000248854, RPL12P5, ATOX1, ENSG00000238018, ENSG00000259142, LOC102724684, SNORD34, CLDN11, LINC02684, ENSG00000233846, ENSG00000218725, SNORD95, IFNWP18, RN7SL15P, CACNA1I, ENSG00000246448, LOC124902078, MIR5587,
AC073487.1, PSG8-AS1, UBE2L3, AC020978.7, ADH7, P3R3URF-PIK3R3, ENSG00000256283, ZNF394, ARHGAP11B-DT, LINC01721, AC007405.2, ENSG00000279414, CYP4A44P, AL096869.3, IL1RN, LOC124900423, ENSG00000269837, LINC01916, LPIN1, ENSG00000249780, SMOC1, CPLX1, AC091096.1, SPECC1, RNA5SP356,
ENSG00000236648, ENSG00000248766, AC092535.4, PEX7, OGA, LINC02540, DDX46, RNU6-469P, ENSG00000275634, CFAP95-DT, ENSG00000270322, RN7SKP119, LOC124904706, AC011726.3, ENSG00000257012, SOD2P1, GNPDA2, ENSG00000179997, HAPLN1, ENSG00000234170, TM4SF18, NUTF2P6, ENSG00000233918, DMRT1, DLX6,
ENSG00000267716, AP001007.2, AC078852.2, LACTB2, ENSG00000283382, PLAAT5, LOC107984918, ATXN7L3, OR10V1, RIMS1, ADAMTS9-AS2, ENSG00000278942, NPTXR, TMEM215, SLC2A3, LOC119746555, AP001469.2, C6orf118, AC063976.1, ENSG00000234997, OR56B1, NCR3LG1, DOLPP1, AL121890.4, ENSG00000259317,
RPL30P16, AC078795.3, PDZPH1P, MCPH1-DT, KCP, ZNF326, ENSG00000177738, SLN, RITA1, NOTCH4, ENSG00000177855, ENSG00000280105, LINC02236, ENSG00000115934, LINC00911, FBXO24, ENSG00000258636, ENSG00000249266, RPS15AP29, AL158211.3, MIR519C, MIR2052, SUN1, ENSG00000183674, RPS13P4,
ENSG00000281159, ABCB10, MSH5-SAPCD1, AC090519.2, PRH1-PRR4, CLEC2B, TRBV2, RNU6-675P, SNRPGP16, LINC01647, H1-8, ENSG00000259434, ELF4, ENSG00000237350, ENSG00000258569, CIC, PYCARD, AC126118.1, TRAJ5, ENSG00000260549, CATSPER2P1, MED12, PACRG-AS3, ENSG00000279697, KATNB1,
FARSA-AS1, ENSG00000231154, PRSS12, AC003087.1, ENSG00000237361, COL5A2, RNA5SP155, CX3CR1, SYT16, IL17B, KLF15, ASS1P12, HES2, NOC2L, CSPP1, AC234917.1, PFKL, HSPE1P28, MIR4527, ENSG00000264189, ENSG00000226355, RNA5SP251, LINC02294, PPP1R14B, LOC105370791,
AL645924.1, COX7A1, ENSG00000250357, AL358334.1, RALGAPB, AC005394.1, AL353593.1, BEST1, ENSG00000250343, LOC105369728, AC084211.1, MIR4736, ENSG00000274594, MTND4LP11, CPVL-AS1, TBC1D3P7, NAMPT-AS1, BRD7P7, FZD10, MTFP1, ENSG00000213118, SNX10-AS1, UPF1, AC076968.1, OR6T1,
SAAL1, BCAS3, ZBTB44, AC090993.1, AL121890.5, BCOR, RNU6-310P, ENSG00000224629, SCRT2, CXCL10, EED, LINC01111, HDAC9, AC243654.1, RPS6KA3, VPS33B, ENSG00000280400, ENSG00000261067, RNU2-40P, CCT8, LNX1-AS1, ENSG00000278513, ENSG00000267642, DCTN4, ARID1A,
ENSG00000229201, U47924.2, ENSG00000275386, RN7SL197P, HYAL4, SLC10A5, ENSG00000244283, ENSG00000275250, RNVU1-6, ENSG00000253516, ENSG00000237054, ZNF808, MPST, PIAS2, ENSG00000271198, AL161747.2, MAP7D2, LINC01676, A2MP1, AC078906.1, ENSG00000260565, SLFNL1-AS1, IFNA17, MTND2P11, IFITM1,
TPMT, ENSG00000219747, AL035250.1, RHAG, ENSG00000233805, ENSG00000215094, DPPA3P9, HEATR5A, ITGAX, SH3BP2, TRAPPC6B, ADCY10, SNORD116-5, AJ239318.1, DCHS2, PCDHGC5, MIR4716, RNU2-10P, AC006449.6, UBAC2-AS1, ENSG00000266910, PAPPA, SNX2, PRR7, RNU6-1266P,
BTNL2, MIR6070, ENSG00000215124, ENSG00000213279, LOC124900436, PCDH19, PIGB, CAPS, TNFRSF11A, ENSG00000237978, FLNC, MTND5P30, HAVCR1P2, TMC4, RN7SKP227, USP20, CYRIB, CRYZL1, ADAM24P, LINC02547, MIER1, ANXA2, ENSG00000233665, ENSG00000217004, GLRB,
METTL8, ENSG00000278004, AC134775.1, ENSG00000224719, CRABP2, BNIP3P39, DHX29, BAG5, ZBTB38, RPS4XP18, AC087241.4, RPL36AP34, INSIG1-DT, ARPC5, CASZ1, AP003969.1, ENSG00000258387, ZNF235, ADAM21P1, ZNF211, MIR4692, ENSG00000225360, TYSND1, RPS2P1, TSNARE1,
STK4, ENSG00000253810, ENSG00000248050, FICD, SAGE1, DHH, NEU3, TUBG1P, GANAB, ENSG00000226766, LOC100289568, AC025154.1, ASCL3, C8orf88, NR2F2, MIR4799, DTD1, ENSG00000280405, ENSG00000230084, RNU6-376P, AC116616.1, AC068025.1, HARS2, CZIB-DT, MMADHC-DT,
AC020743.3, MIR520G, XIRP2, ENSG00000238048, ENSG00000228810, TOGARAM2, RNF187, ISCA1, RNU6-197P, RPLP0P12, ENSG00000255231, TRBV5-3, AC108051.1, RNFT2, AL121757.2, LINC00216, SLC2A9-AS1, RNU6-1067P, ENSG00000108516, KRTAP3-4P, ZFX, MTND6P17, ELF2, PCDHGB4, USP27X-DT,
SCARNA5, OR2J4P, SPTLC1P5, AC090044.1, NDUFS2, FAIM2, ECT2, MYH3, OR4Q3, ALDH3A1, TF, ENSG00000180221, ENSG00000179277, IGBP1P5, RNU6-732P, CDYL2, ENSG00000230026, LINC01562, SLC30A10, AC134682.1, AP003025.1, TACO1, ENSG00000236341, MIR4457, RNA5SP52,
ENSG00000226543, ENSG00000214269, CHN2, LOC105371899, PREX1, ATP7BP1, ENSG00000231723, CPNE3, IL5, NPHP4, RNU6-1271P, DXO, ENSG00000224822, SS18L2, MBTD1, ENSG00000242507, SLC25A39, AP1M2, ENSG00000279988, CHST13, ENSG00000231150, CDCA5, ENSG00000242729, MAPK7, ENSG00000280422,
CNTNAP3B, ITGA3, GATA3, ENSG00000234983, AL096677.2, RN7SL275P, PABIR3, RBM24, IDI1, BTBD19, AKIRIN1, CYP2C58P, RNU7-70P, AD001527.1, ARNT2, H3-3B, CLEC10A, ATP6V1G1, ENSG00000228933, ARLN, ENSG00000230607, SNORA38, TRAJ22, ENSG00000283040, LOC105379224

Factor: AR (androgen receptor)
